KATOIII
Homo sapiens, Harmonizome dataset CCLE Cell Line Gene Expression Profiles

Set type: cell line
Association: gene-cell line associations by differential expression of gene across cell lines
Measurement: gene expression by microarray

High expression (257):
CLDN23, AQP5, CTNNB1, CLCN1, OBP2B, TIRAP, PSAPL1, TRAV9-2, LOC100506405, OR6W1P, CLDN9, OBP2A, ST14, SPNS2, TEKT5, EFNB1, TMEM45B, ABHD11, CEACAM1, MROH1, CIMIP2C, MAGEB18, SLC10A2, SMPX, CYP1A1,
CYP1A2, LIFR-AS1, NT5DC4, TMPRSS5, NEK6, FGFR2, ST3GAL4, TIMM8B, LOC339298, PET117, CYP2W1, PLAAT2, ZNF479, AGPAT2, ZPR1, AIFM2, CTSE, PLAAT5, TFF2, POU2F3, LOC100506047, ESAM, KRTCAP3, MUC17, DGCR11,
BTBD16, LIPH, ADRA2A, YDJC, ALDH1L1, FA2H, GMDS, ACAD9, PIGW, MAP2K3, ZNF81, ADAP1, C3P1, LLGL2, PCYT2, CEACAM6, CEACAM5, MUCL3, FUT4, CATSPERZ, PTGES2, FER1L6-AS1, OR51B5, ALG1, PF4V1,
ABHD12B, BCL2L1, NUBP1, ANO1, TMC7, TPRXL, LOC93432, AGR3, IL22RA1, PTS, LOC100507537, SLC26A9, KLK11, CRCP, TANC1, KCNE3, CALB2, LINC00479, GLOD5, SLC7A4, DCPS, DDX43, GALNT5, NANOS3, RILP,
KCNK15, ARHGAP12, PRSS21, DDX6, CHRNE, PF4, ERI2, GAB4, RBP4, CYP2S1, CRACR2A, FOXRED1, CYP3A43, WDR11, CTBP2, DHDH, RNF128, SDF2L1, C10orf53, ALAS1, SLC25A25, KRT6B, ODAM, RAB40B, CHEK1,
GAN, CDC42BPG, CHST4, TRAK1, DBNDD1, CLDN18, EI24, HPDL, PTGR2, FDX1, PTPRH, GK5, PLS1, MBNL2, KLK7, MPLKIP, SLC19A3, MANSC1, EEPD1, SDHD, SLC52A3, LACTB2, FUT2, FASTKD4, SLC9A3-OT1,
CSTF2, PJA1, GLB1L2, MTG2, PIK3CB, CASK, SMPD2, CES2, ST6GALNAC1, INGX, ZBTB24, UBE4A, CCK, SLC25A10, CPED1, LRRC8A, GCNT3, KLK13, METTL27, SLK, SPRYD3, CYSTM1, PLCXD2, FER, ACSL1,
MRM2, GFM1, NEBL, RTN4R, FOXQ1, NT5C, TRIB1, ESCO2, ITGB1BP1, GAK, CAPN5, PPP1R2, RPP25, CT83, SLC38A5, TSPAN8, PHF2P1, DBR1, TMC5, ELF5, PLAAT3, UQCC3, EDA, TRIM15, BTNL3,
C1QB, MRPL58, CRYBG2, IYD, SACK1E, SLC43A2, PIWIL1, POLDIP2, PLLP, PRSS33, SIRT7, NOL7, PAFAH1B2, STK32C, PBDC1, ELOA2, SNX12, PURB, TPPP, BUD23, DLAT, MTFP1, SYT13, MTUS1, SLC6A20,
SRPRA, TLDC2, DPM2, LMTK3, FRK, MRPL38, SH3RF1, SULT2B1, TSR2, TMPRSS4, DNAH12, ARHGEF38, SUN1, SEC23B, UFSP1, RBP3, PLCD3, PRAG1, TPO, MYH4, ZW10, DNAJB11, MAGEC1, SIGMAR1, MICA,
BPIFA1, CTSV, PYGB, HTR3C, CADM4, GATM, UBXN10

Low expression (273):
SIKE1, NAP1L1, EDC3, RNF146, TMEM18, ZMYM4, ERBIN, FBXO30, SMYD3, SENP7, BMP2K, BBS10, KLHL15, MPDU1, CHST12, SLC35E3, CYP51A1, UBE2E1, KHDC4, WASF1, DDHD1, GBE1, FXR2, AGK, PSAT1,
ACADM, FCHSD2, ZBED8L, ZNF383, ZNF605, KIFAP3, ZBTB41, ROCK1, DNAJC24, PCED1A, NSMCE1, PRXL2A, STK36, ZNF248, EID1, STARD3NL, RAB29, CASD1, ZMAT2, KIAA1586, TMEM268, ZSCAN26, ARL6, TUT4, CCDC167,
CHST14, TAB2, ZNF260, ZMYM5, TAF9B, SAV1, EFHC1, PITPNC1, KATNA1, USP13, MOB1B, SAMTOR, RAB11FIP3, C1orf216, JMY, SHPRH, NEK1, HNRNPU, TCTN1, ERCC3, LINC00323, CSTPP1, SOX12, ZNF84, ZNF669,
MYL6B, HLTF, WDR26, NUP43, CEP41, KRABD4, TMEM67, SIGLECL1, HOMER1, MVB12A, SLC36A4, PRMT6, CYP20A1, PMM1, SLC26A3, KBTBD7, R3HDM1, NIN, RDX, NKAIN3, SIN3B, TBC1D19, SUMO3, TCEAL1, BAG2,
OGFRL1, INTS3, AP1M1, CROT, DMXL2, CLASP1, SAT2, PRKD3, CCDC91, NT5C3B, NEDD4, DENND5A, BLMH, LOC100506731, TBL1X, DESI2, ZNF268, NPHP1, PM20D2, SLC5A3, THAP2, FNBP1, RIPPLY3, NSMCE3, PFN2,
IAH1, CPNE2, AMMECR1L, LOC100506844, COA5, KANSL3, IRAK1BP1, PGBD1, ZNF566, IMPACT, HDGFL2, HSPA4L, ZNF140, TCEAL4, SGCE, LRIF1, ZNF571, NME7, TTC13, RHOQ, MAMDC2, PAM, PPP1R12A, ZNF567, KDM4B,
IGLL3P, UBE2E2, WDR35, TBC1D4, SYCP2, PCMT1, PROK2, RNF2, PALS2, ZBTB1, BANP, MSANTD4, GNPDA2, GGH, ZNF614, ZDHHC21, MNS1, NTPCR, ARID4B, RAD51C, LDHB, GGPS1, TPBG, ELOVL5, CLK2,
KLHL5, TBC1D32, ALG10B, MLLT11, TMCO1, PKIG, PELI3, EXO5, KIZ, ZNF512B, ZBTB10, GDAP1, SSBP2, BICD1, SDHC, OLFML2B, ZFP69, RAB3GAP1, PNPLA6, LOC400099, MYO5A, PIGZ, ZNF649, ENKD1, TUBA1A,
SIX4, SMARCAL1, FBXL2, MYO1H, ZRANB3, EPYC, RPRD1A, LDAH, ZNF559, OR2L13, ZNF767P, USP21, CNST, NR2C2, ENPEP, RHOBTB3, NAT14, XPR1, HMGCLL1, ZNF627, ATP6V0E2, MORN4, FADS1, AGL, FRMD6-AS1,
MTX3, SMARCAD1, ELMOD1, CCDC92, RCOR3, RAB2B, CHFR, BMPR1A, MGA, ARSK, PHGDH, SLC12A1, PTRHD1, SPAG16, LOC100507487, GIT2, SWT1, ATXN2, ZNF32, ZFC3H1, PPIL4, TP53, MAN2B1, KIAA0586, PRKAB2,
POGZ, RIMOC1, FAM89A, ZNF75A, C2orf76, FSIP1, DCAF6, PIDD1, GALNT11, UBXN6, TOMM20, CCNT2, ZNF211, RBPJ, LINC00685, TMEM17, TTC17, LRRC17, EXTL2, ZNF655, ADCY3, ZNF286A, TRPC1
